Organism: Rattus norvegicus
Source: Gene Ontology annotations
Aspect: biological process
Evidence codes: IEA electronic annotation; ISO sequence orthology; ISS sequence or structural similarity

Genes annotated directly (3):
- Sh3pxd2b (SH3 and PX domains 2B): involved in, IEA; ISO
- Tekt3 (tektin 3): acts upstream of positive effect, ISS; ISO
- Tekt4 (tektin 4): acts upstream of positive effect, ISO

GO term: regulation of brood size
Any process that modulates brood size. Brood size is the number of progeny that survive embryogenesis and are cared for at one time.
Identifier: GO:0060378
Parent terms: is a multi-multicellular organism process; is a multicellular organismal reproductive process; is a biological regulation
